Set: RPN2
Organism: Saccharomyces cerevisiae
Source: YeastEnrichr library PPI Hubs BioGRID 2018
Set type: interaction partners of the named gene

Genes (94):
- BUL2 (ubiquitin-ubiquitin ligase BUL2)
- CDC14 (phosphoprotein phosphatase CDC14)
- CDC39 (CCR4-NOT core subunit CDC39)
- CDC5 (polo kinase CDC5)
- CSE4 (centromeric DNA-binding histone H3-like protein CSE4)
- CSN9 (Csn9p)
- CUZ1 (Cuz1p)
- DED81 (asparagine--tRNA ligase DED81)
- DHH1 (DExD/H-box ATP-dependent RNA helicase DHH1)
- ECM29 (Ecm29p)
- ESC1 (Esc1p)
- ESP1 (separase)
- EST1 (Est1p)
- GIS2 (mRNA-binding translational activator GIS2)
- HSM3 (Hsm3p)
- HSP104 (chaperone ATPase HSP104)
- HUL5 (ubiquitin-ubiquitin ligase HUL5)
- IKS1 (protein kinase IKS1)
- IMP4 (snoRNA-binding rRNA-processing protein IMP4)
- ISW1 (chromatin-remodeling ATPase ISW1)
- MAE1 (malate dehydrogenase (oxaloacetate-decarboxylating))
- MFT1 (Mft1p)
- MLP2 (Mlp2p)
- NAS2 (Nas2p)
- NAS6 (Nas6p)
- NAT1 (peptide alpha-N-acetyltransferase complex A subunit NAT1)
- NSL1 (MIND complex subunit NSL1)
- PHO85 (cyclin-dependent serine/threonine-protein kinase PHO85)
- PMP1 (proteolipid ATPase)
- PRE1 (proteasome core particle subunit beta 4)
- PRE10 (proteasome core particle subunit alpha 7)
- PRE3 (proteasome core particle subunit beta 1)
- PRE5 (proteasome core particle subunit alpha 6)
- PRE6 (proteasome core particle subunit alpha 4)
- PSA1 (mannose-1-phosphate guanylyltransferase)
- PSMD5
- PUP2 (proteasome core particle subunit alpha 5)
- RAD23 (Rad23p)
- RCK2 (serine/threonine protein kinase RCK2)
- RPN1 (proteasome regulatory particle base subunit RPN1)
- RPN10 (proteasome regulatory particle base subunit RPN10)
- RPN11 (proteasome regulatory particle lid subunit RPN11)
- RPN12 (proteasome regulatory particle lid subunit RPN12)
- RPN13 (proteasome regulatory particle lid subunit RPN13)
- RPN14 (Rpn14p)
- RPN2 (proteasome regulatory particle base subunit RPN2)
- RPN3 (proteasome regulatory particle lid subunit RPN3)
- RPN4 (stress-regulated transcription factor RPN4)
- RPN5 (proteasome regulatory particle lid subunit RPN5)
- RPN6 (proteasome regulatory particle lid subunit RPN6)
- RPN7 (proteasome regulatory particle lid subunit RPN7)
- RPN8 (proteasome regulatory particle lid subunit RPN8)
- RPN9 (proteasome regulatory particle lid subunit RPN9)
- RPT1 (proteasome regulatory particle base subunit RPT1)
- RPT2 (proteasome regulatory particle base subunit RPT2)
- RPT3 (proteasome regulatory particle base subunit RPT3)
- RPT4 (proteasome regulatory particle base subunit RPT4)
- RPT5 (proteasome regulatory particle base subunit RPT5)
- RPT6 (proteasome regulatory particle base subunit RPT6)
- RRI2 (Rri2p)
- RVB1 (RuvB family ATP-dependent DNA helicase pontin)
- RVB2 (RuvB family ATP-dependent DNA helicase reptin)
- SAM1 (methionine adenosyltransferase SAM1)
- SBP1 (Sbp1p)
- SCL1 (proteasome core particle subunit alpha 1)
- SDD3 (Sdd3p)
- SEC18 (AAA family ATPase SEC18)
- SEM1 (proteasome regulatory particle lid subunit SEM1)
- SIR4 (chromatin-silencing protein SIR4)
- SKY1 (serine/threonine protein kinase SKY1)
- SNF1 (AMP-activated serine/threonine-protein kinase catalytic subunit SNF1)
- SNU114 (U5 snRNP GTPase SNU114)
- SPB4 (ATP-dependent RNA helicase SPB4)
- SPG5 (Spg5p)
- SPT10 (Spt10p)
- SPT7 (SAGA histone acetyltransferase complex subunit SPT7)
- SSA1 (Hsp70 family ATPase SSA1)
- SSA2 (Hsp70 family chaperone SSA2)
- SSB1 (Hsp70 family ATPase SSB1)
- SUP35 (translation termination factor GTPase eRF3)
- TAF6 (TATA-binding protein-associated factor TAF6)
- TEF4 (translation elongation factor EF1B gamma)
- THP2 (Thp2p)
- TOM1 (E3 ubiquitin-protein ligase TOM1)
- TPK1 (cAMP-dependent protein kinase catalytic subunit TPK1)
- TUB3 (alpha-tubulin TUB3)
- UBC
- UBP6 (ubiquitin-specific protease UBP6)
- UBP8 (ubiquitin-specific protease UBP8)
- UBR1 (E3 ubiquitin-protein ligase UBR1)
- ULP1 (SUMO protease ULP1)
- URA7 (CTP synthase URA7)
- VAM6 (Vam6p)
- YCK1 (serine/threonine protein kinase YCK1)
